ZNF800
Homo sapiens, miEAA, NPInter precursor

microRNAs (5):
hsa-mir-107, hsa-mir-181d, hsa-mir-421, hsa-mir-196a-2, hsa-mir-181c
